Organism: Homo sapiens
Source: GenCC gene-disease validity submissions

Genes (1):
- COL11A2 (collagen type XI alpha 2 chain): moderate (autosomal recessive, Ambry Genetics); strong (autosomal recessive, Labcorp Genetics (formerly Invitae)) PMID:25633957 PMID:26445815; definitive (autosomal recessive, G2P) PMID:16033917 PMID:25633957

Disease: autosomal recessive nonsyndromic hearing loss 53
Identifier: MONDO:0012333
